Organism: Candida dubliniensis CD36
Source: Gene Ontology annotations
Aspect: molecular function
Evidence codes: IEA electronic annotation

Genes annotated directly (1):
- DFG10 (putative polyprenol reductase): enables, IEA

GO term: 3-oxo-5-alpha-steroid 4-dehydrogenase activity
Catalysis of the reaction: a 3-oxo-5-alpha-steroid + acceptor = a 3-oxo-delta(4)-steroid + reduced acceptor.
Identifier: GO:0003865
Parent terms: is a steroid dehydrogenase activity, acting on the CH-CH group of donors
